# Scrib-APC-beta-catenin complex

Organism: Bos taurus
Source: Gene Ontology annotations
Aspect: cellular component
Evidence codes: IEA electronic annotation

A protein complex that contains the Scribble protein (a cell polarity determinant), the tumor suppressor protein adenomatous polyposis coli (APC), and beta-catenin; may be involved in the control of cell proliferation.

Genes annotated directly (1):
- SCRIB (scribble planar cell polarity protein): part of, IEA

Identifier: GO:0034750
Parent terms: is a protein-containing complex; part of cytoplasm
